microRNA set: C-C chemokine binding (GO:0019957)
Species: Homo sapiens
Database: miEAA, GO Annotations indirect mature

microRNAs (152):
hsa-miR-106a-3p, hsa-miR-1207-5p, hsa-miR-122-5p, hsa-miR-1237-3p, hsa-miR-1245a, hsa-miR-1248, hsa-miR-126-3p, hsa-miR-126-5p, hsa-miR-127-5p, hsa-miR-1275, hsa-miR-1289, hsa-miR-129-5p, hsa-miR-1299, hsa-miR-1307-3p, hsa-miR-130a-3p, hsa-miR-130b-3p, hsa-miR-133b, hsa-miR-139-5p, hsa-miR-143-3p, hsa-miR-146a-3p, hsa-miR-146a-5p, hsa-miR-150-3p, hsa-miR-150-5p, hsa-miR-155-5p, hsa-miR-17-3p,
hsa-miR-181d-3p, hsa-miR-183-5p, hsa-miR-203a-3p, hsa-miR-204-5p, hsa-miR-21-5p, hsa-miR-211-5p, hsa-miR-224-5p, hsa-miR-26b-5p, hsa-miR-27a-3p, hsa-miR-27b-3p, hsa-miR-29a-3p, hsa-miR-301a-3p, hsa-miR-301b-3p, hsa-miR-3124-3p, hsa-miR-3135b, hsa-miR-3152-5p, hsa-miR-3175, hsa-miR-3182, hsa-miR-3183, hsa-miR-3198, hsa-miR-335-5p, hsa-miR-346, hsa-miR-3652, hsa-miR-3666, hsa-miR-3928-5p,
hsa-miR-4287, hsa-miR-4294, hsa-miR-4295, hsa-miR-4309, hsa-miR-4315, hsa-miR-4317, hsa-miR-4430, hsa-miR-4447, hsa-miR-4469, hsa-miR-4472, hsa-miR-4481, hsa-miR-4493, hsa-miR-4524a-3p, hsa-miR-4525, hsa-miR-4534, hsa-miR-4539, hsa-miR-454-3p, hsa-miR-4635, hsa-miR-4638-5p, hsa-miR-4665-5p, hsa-miR-4685-3p, hsa-miR-4708-5p, hsa-miR-4723-3p, hsa-miR-4723-5p, hsa-miR-4745-5p,
hsa-miR-4749-3p, hsa-miR-4763-3p, hsa-miR-4770, hsa-miR-4782-5p, hsa-miR-4790-5p, hsa-miR-4795-3p, hsa-miR-494-3p, hsa-miR-494-5p, hsa-miR-5008-3p, hsa-miR-500b-3p, hsa-miR-5010-5p, hsa-miR-504-3p, hsa-miR-510-3p, hsa-miR-513a-5p, hsa-miR-516b-5p, hsa-miR-518a-3p, hsa-miR-5193, hsa-miR-5197-5p, hsa-miR-548ac, hsa-miR-548bb-3p, hsa-miR-548d-3p, hsa-miR-548h-3p, hsa-miR-548z, hsa-miR-5579-3p, hsa-miR-564,
hsa-miR-569, hsa-miR-5698, hsa-miR-5700, hsa-miR-5706, hsa-miR-586, hsa-miR-605-3p, hsa-miR-6077, hsa-miR-6088, hsa-miR-6126, hsa-miR-6134, hsa-miR-622, hsa-miR-625-5p, hsa-miR-640, hsa-miR-6514-5p, hsa-miR-660-3p, hsa-miR-663a, hsa-miR-6721-5p, hsa-miR-6731-5p, hsa-miR-6737-3p, hsa-miR-6769b-3p, hsa-miR-6778-3p, hsa-miR-6791-3p, hsa-miR-6793-5p, hsa-miR-6798-5p, hsa-miR-6800-3p,
hsa-miR-6806-3p, hsa-miR-6817-3p, hsa-miR-6829-3p, hsa-miR-6832-3p, hsa-miR-6836-3p, hsa-miR-6845-3p, hsa-miR-6853-3p, hsa-miR-6867-3p, hsa-miR-6868-3p, hsa-miR-6870-5p, hsa-miR-6873-3p, hsa-miR-6879-3p, hsa-miR-6888-5p, hsa-miR-6889-3p, hsa-miR-7110-3p, hsa-miR-7111-5p, hsa-miR-7113-3p, hsa-miR-7157-3p, hsa-miR-7843-3p, hsa-miR-8055, hsa-miR-8079, hsa-miR-8082, hsa-miR-8085, hsa-miR-9-3p, hsa-miR-9-5p,
hsa-miR-92a-2-5p, hsa-miR-9500
